Gene set: PMC6416318-41467 2019 8976 MOESM5 ESM.xlsx-DE MS GM Vs CON GM up-Unnamed 0
Species: Homo sapiens
Database: Enrichr library Rummagene signatures
Study: PMC6416318
Set type: gene sets mined from supplementary tables of open-access papers
Resource: https://rummagene.com/

Labelled up (60):
- SMOC1 (SPARC related modular calcium binding 1)
- LGALS1 (galectin 1)
- NRARP (NOTCH regulated ankyrin repeat protein)
- CLIC6 (CLIC family member 6)
- ARID5B (AT-rich interaction domain 5B)
- NEU4 (neuraminidase 4)
- NRCAM (neuronal cell adhesion molecule)
- KDM3A (lysine demethylase 3A)
- CLIC4 (CLIC family member 4)
- MT1X (metallothionein 1X)
- TRHDE (thyrotropin releasing hormone degrading enzyme)
- ADCY3 (adenylate cyclase 3)
- PTPRS (protein tyrosine phosphatase receptor type S)
- TGIF1 (TGFB induced factor homeobox 1)
- NSA2 (NSA2 ribosome biogenesis factor)
- GPI (glucose-6-phosphate isomerase)
- STC2 (stanniocalcin 2)
- UQCR10 (ubiquinol-cytochrome c reductase, complex III subunit X)
- DSP (desmoplakin)
- SLC6A8 (solute carrier family 6 member 8)
- NDUFS8 (NADH:ubiquinone oxidoreductase core subunit S8)
- WWC1 (WW and C2 domain containing 1)
- OST4 (oligosaccharyltransferase complex subunit 4, non-catalytic)
- COL1A1 (collagen type I alpha 1 chain)
- PEAR1 (platelet endothelial aggregation receptor 1)
- FCRL3 (Fc receptor like 3)
- PTGDS (prostaglandin D2 synthase)
- SLC47A1 (solute carrier family 47 member 1)
- MT2A (metallothionein 2A)
- USP2 (ubiquitin specific peptidase 2)
- COL16A1 (collagen type XVI alpha 1 chain)
- FGF11 (fibroblast growth factor 11)
- HHATL (hedgehog acyltransferase like)
- KCNN3 (potassium calcium-activated channel subfamily N member 3)
- PPP1R3C (protein phosphatase 1 regulatory subunit 3C)
- SDC2 (syndecan 2)
- RIN1 (Ras and Rab interactor 1)
- CXCR4 (C-X-C motif chemokine receptor 4)
- SPP1 (secreted phosphoprotein 1)
- HOXA1 (homeobox A1)
- DARS1 (aspartyl-tRNA synthetase 1)
- DIRAS1 (DIRAS family GTPase 1)
- KITLG (KIT ligand)
- TUBB6 (tubulin beta 6 class V)
- PKM (pyruvate kinase M1/2)
- ACAT1 (acetyl-CoA acetyltransferase 1)
- ANKRD37 (ankyrin repeat domain 37)
- TPI1 (triosephosphate isomerase 1)
- CD209 (CD209 molecule)
- FCRL5 (Fc receptor like 5)
- ICAM5 (intercellular adhesion molecule 5)
- PLEKHA7 (pleckstrin homology domain containing A7)
- GPNMB (glycoprotein nmb)
- EFEMP1 (EGF-like fibulin extracellular matrix protein 1)
- SLC47A2 (solute carrier family 47 member 2)
- COX8A (cytochrome c oxidase subunit 8A)
- SCD (stearoyl-CoA desaturase)
- RPL19 (ribosomal protein L19)
- HPRT1 (hypoxanthine phosphoribosyltransferase 1)
- PCK1 (phosphoenolpyruvate carboxykinase 1)
